Organism: Homo sapiens
Source: Harmonizome dataset DGIdb Drug Targets 2026
Set type: drug
Association: protein-drug associations by data aggregation and curation
Measurement: association by data aggregation

Genes (17):
- TSPO (translocator protein)
- GABRA3 (gamma-aminobutyric acid type A receptor subunit alpha3)
- GABRA2 (gamma-aminobutyric acid type A receptor subunit alpha2)
- GABRA5 (gamma-aminobutyric acid type A receptor subunit alpha5)
- GABRA1 (gamma-aminobutyric acid type A receptor subunit alpha1)
- GABRQ (gamma-aminobutyric acid type A receptor subunit theta)
- GABRG1 (gamma-aminobutyric acid type A receptor subunit gamma1)
- GABRE (gamma-aminobutyric acid type A receptor subunit epsilon)
- GABRD (gamma-aminobutyric acid type A receptor subunit delta)
- GABRB3 (gamma-aminobutyric acid type A receptor subunit beta3)
- GABRB1 (gamma-aminobutyric acid type A receptor subunit beta1)
- GABRG2 (gamma-aminobutyric acid type A receptor subunit gamma2)
- GABRP (gamma-aminobutyric acid type A receptor subunit pi)
- GABRB2 (gamma-aminobutyric acid type A receptor subunit beta2)
- GABRG3 (gamma-aminobutyric acid type A receptor subunit gamma3)
- GABRA4 (gamma-aminobutyric acid type A receptor subunit alpha4)
- GABRA6 (gamma-aminobutyric acid type A receptor subunit alpha6)

Gene set: ESZOPICLONE
Link: https://dgidb.org/results?searchType=drug&searchTerms=ESZOPICLONE
